# cyclic-amp-dependent-protein-kinases

Organism: Homo sapiens
Source: Harmonizome dataset Phosphosite Textmining Biological Term Annotations
Set type: biological term
Association: protein-biological term associations by occurrence of biological term in abstracts of publications describing phosphosite on protein
Measurement: association by text-mining

Genes (594):
CACNG2, RPH3A, ATP12A, GLI2, ITPKA, CDKN2D, STAT1, NFATC1, CIITA, FOXO1, MAP2, TP53, MIP, PTGIR, CAMK1, KCNJ5, NOXA1, ADRA1B, PTK2, SYN3, SYT12, APP, APC, AKAP9, KCNJ12,
PDZK1, GABBR1, VTN, TNNI3, MYL9, CUL5, AKT1, KCNH2, PIK3CG, EMD, PPARGC1A, PDLIM4, TSPYL2, CHRNA4, CAMK2D, LCK, GABRB1, ADCY6, ABCA1, GLI3, CRYAB, SLC14A2, PDE4A, KDR, CRTC2,
MYC, NKX2-1, SLC2A2, GMFB, KCNMA1, SLC9A3, GNAQ, IRS1, PDE5A, ARHGEF2, FGFBP1, PLN, MC1R, RIMS1, ARFGEF1, DAXX, BRSK2, STXBP5, ARHGEF7, ADRB2, CAMK2A, MAP4K1, NFKBIA, PPP1R9B, SDC1,
COL4A3, PTPN6, CSNK1D, RELA, SOX9, CARM1, PIM1, GSTP1, CTNNB1, STAT5B, PPM1B, PDE3B, INPP5D, WT1, PPP1R14A, CACNB2, RPS6KB1, TRHR, OPRM1, PRKACB, CSK, PTBP1, FXYD1, PPP2R5D, STAT3,
VAMP2, KCNJ2, CDKN1A, STAR, KCNJ4, ATF1, MCOLN1, AQP5, GYS1, RFC1, RGS16, VASP, RAP1B, CTPS1, RPLP2, YAP1, GFPT2, PAG1, CREBBP, SIK2, STX1A, RPS6, DNM1L, TRPM8, RGS18,
AURKC, RHOA, ACACA, MAPK3, PJA2, MAPT, CEBPE, SUFU, KCNJ8, ETV5, DTNB, ADCY3, PDE6G, RASGRF1, MAPK14, ATF4, CSNK1A1, KCNJ13, IGFBP3, GJA1, PPP1R1A, NRGN, CAMK4, AURKA, GRIN2A,
GAP43, SIRT1, PAK1, MAPKAPK2, GATA4, CAPN2, GRIA1, ZAP70, SLC8A1, PKD1, MC2R, PSEN1, ATM, RGS10, GAB1, CGB3, DUSP9, EIF4EBP1, IKBKB, PFKL, CCND1, ERBB2, CYP17A1, SERPINF1, CACNA1H,
SPI1, NOS1, NR5A2, FLT3, TBC1D1, GSTA4, MAP3K5, JUN, KCNK2, FOS, PECAM1, NEFL, CDC25B, TUBB, FGF2, HDAC8, NUMBL, NFE2, FSHR, LCP1, DYNLRB1, LASP1, TFAP2A, CSF1R, GRK1,
NR1H3, DLX3, BTK, SMAD6, PPARA, SMAD2, PFKFB2, CHEK1, CEBPB, GFPT1, PLCB3, DNAJC5, SRI, GRM1, RET, EP300, LRP6, GABRB3, ITPR2, PTH1R, KCNA4, RAF1, MFN2, MLXIPL, OPN4,
STK24, MAP1LC3A, SNAPIN, H3-3A, EN2, KCNN4, MC4R, VIM, NAXE, F2R, MAPK9, SEC14L2, POLR2A, TRPV1, GLI1, GP1BB, PIP5K1B, PDE4B, HNRNPD, PKLR, YWHAZ, GNA13, CCND3, CLDN5, CACNA1D,
SRF, BIRC5, NOLC1, CREM, MYLK, MEF2C, CNGA1, CD84, EPB41, CLDN16, NF2, PLA2G4A, HNRNPA1, ATXN1, ABCB1, NEFM, DRD2, PPP2CA, RPS6KA4, DRD1, SNPH, PRKCD, WEE2, ADD2, RYR1,
MYOM2, HSPB8, STAT5A, NDEL1, SLC9A1, RAP1GAP, ATP1A1, RALB, DYRK3, ENSA, PPP1R9A, NDE1, TAL1, BDKRB2, CDK9, PRKAA2, ARPP21, INSR, HNF4A, CYP3A4, MTOR, BRAF, YWHAH, AANAT, CDK16,
TTN, STK11, POU1F1, SLC25A5, PDE3A, FRAT1, SSTR2, PSMC5, ASIC1, RAP1GAP2, LRP1, MAP3K7, CACNA1C, ABCC8, GSK3B, RASSF1, PPP1R1B, LRRK2, TRPC5, GJD2, GRIA4, SLC29A1, PRKAA1, CLDN3, SPTBN1,
ADRB3, PDE8A, TFAM, RBM5, COX4I1, ITGA4, TPH1, RB1, DCX, ADRA2A, ERN1, BCAM, RARA, NGFR, KCNJ3, CSF2RB, TRPC6, PDE10A, MAPK8, GABBR2, SMURF1, RUNX2, TIAM2, PDPK1, CDK1,
NF1, RYR2, SREBF1, NPPA, KCNQ2, SLC26A4, GRM5, KCNJ1, SGK1, EEF2K, KCNK9, RGS13, PRKN, DUOX1, SCN5A, PRKAR2B, NCF1, MARK3, TEAD1, PDE4C, DYNLT1, GRK6, MEF2D, AKAP13, KDELR1,
CYP2E1, STK39, NDUFS4, PLCG1, PLEC, EIF2S1, RPS6KA3, ESR1, NTRK1, ABI1, TUBB3, AQP2, KCNJ11, PTK2B, SNAI1, H1-2, ELK1, KRT8, THOP1, H3-3B, HMGN2, RPS6KA1, KCNJ10, ID1, ENAH,
NUMB, CAMK2G, CA9, PAM, RRAD, GRK2, MYL2, KCND2, PAWR, PPP1R12A, HRAS, MYB, PRKAR1A, PPP1R14B, LIPE, PEBP1, GJA8, PTPN12, ATF2, NHERF1, AICDA, H3C1, H1-4, GNB1, GBF1,
APOBEC3G, KCNK3, CUX1, PRL, SNCA, NFKB1, RGS4, SLC10A1, SIK1, ADRB1, GRK7, MAPKAPK5, TRPV5, FLNA, HSPB6, PDGFRB, MYF6, PTPN5, H1-1, PRKAR2A, SMN1, PIK3R1, SMTNL1, ITGA3, IRS2,
PDE4D, CAD, ACLY, MPIG6B, EGFR, LHCGR, SNAP25, GRIK2, SLC12A2, PPP1R14C, ARPP19, HCN4, HTR1B, AVPR2, RRN3, GAD1, ETV1, ALOX5, GRM7, CHUK, TGM2, PAH, PLCL1, KSR1, ITPR3,
UHRF1, EVL, NR5A1, CCR5, ITGB3, TGFB1I1, CETN2, DIAPH1, CASP9, CHRNA7, CTBP2, TBXA2R, RXRA, NSMF, MAZ, PHOX2A, CTBP1, IQGAP2, POLD3, GPLD1, SLC23A2, PPP1R3A, CHCHD3, MAPK1, ARHGDIA,
PRKACA, PRKD1, FYN, DAP3, ADCY8, EZR, GNAZ, HSF1, FSCB, PPP1R14D, ADCY2, HDAC5, CD44, PTPN18, BAD, GNMT, HOXB6, CHEK2, POU3F2, HSP90AA1, CALM1, ABCC9, CLIP1, CREB1, PFKFB1,
PAK2, KCNQ1, KCNJ16, PTPN7, BRSK1, MSN, DAPP1, FGFR1, PPP1R16B, KCNN2, SLC4A4, CFTR, PLIN1, NCOR1, CNGB1, ITPR1, RGS14, CRHR1, MYBPC3, NDRG1, VDR, GSK3A, CEACAM1, LAT, NEDD4L,
GRIN1, SCNN1B, MYBPC1, VIPR1, TPM1, NOS3, TH, RASGRP2, RMDN3, PPP1R2, DACT1, CAMKK1, ANKRD6, GRM2, TRPV4, SCN2A, PFKFB3, ADD1, ITGB4, ARRB1, DMTN, SRC, SYN1, GATA3, SYN2,
CASS4, FOXO3, STMN2, NTRK2, GUCY1A1, MOS, TNP2, AKAP1, GCM1, OPRD1, PGAP3, ATP6V1A, TRPC7, GRIN2B, RPS6KA5, SCNN1G, NCOA1, MAP2K1, CASK
